Organism: Macaca mulatta
Source: Gene Ontology annotations
Aspect: cellular component
Evidence codes: IBA biological aspect of ancestor; IEA electronic annotation; ISS sequence or structural similarity

Genes annotated directly (7):
- TACR1 (tachykinin receptor 1): located in, IEA | is active in, IBA
- TACR3 (tachykinin receptor 3): located in, IEA | is active in, IBA
- DEFB1 (defensin beta 1): located in, IEA; ISS
- SPEF2: is active in, IBA
- CFAP52 (cilia and flagella associated protein 52): is active in, IEA
- LRRC46 (leucine rich repeat containing 46): is active in, IEA
- CD52 (CD52 molecule): is active in, IBA

Genes annotated directly: located in, IEA (51):
- RAP1A (RAP1A, member of RAS oncogene family)
- DRC4 (dynein regulatory complex subunit 4)
- VPS13A (vacuolar protein sorting 13 homolog A)
- TEKT2 (tektin 2)
- CATSPERZ (catsper channel auxiliary subunit zeta)
- SPATA7 (spermatogenesis associated 7)
- SQSTM1 (sequestosome 1)
- SPMIP6
- IL4I1 (interleukin 4 induced 1)
- CNBD2 (cyclic nucleotide binding domain containing 2)
- PMFBP1 (polyamine modulated factor 1 binding protein 1)
- AKAP4 (A-kinase anchoring protein 4)
- CATSPERE (catsper channel auxiliary subunit epsilon)
- NME8 (NME/NM23 family member 8)
- CETN1 (centrin 1)
- CATSPER3
- DNAH8 (dynein axonemal heavy chain 8)
- ATG16L1 (autophagy related 16 like 1)
- AKAP3 (A-kinase anchoring protein 3)
- GABARAP (GABA type A receptor-associated protein)
- GK2 (glycerol kinase 2)
- CETN2 (centrin 2)
- IFT172 (intraflagellar transport 172)
- PTCHD3 (patched domain containing 3)
- TOMM20 (translocase of outer mitochondrial membrane 20)
- DNAJB13 (DnaJ heat shock protein family (Hsp40) member B13)
- CCDC34 (coiled-coil domain containing 34)
- TBC1D21 (TBC1 domain family member 21)
- ATP1A4 (ATPase Na+/K+ transporting subunit alpha 4)
- IFT27 (intraflagellar transport 27)
- MROH2B (maestro heat like repeat family member 2B)
- PACRG (parkin coregulated)
- HYAL3 (hyaluronidase 3)
- FSIP2 (fibrous sheath interacting protein 2)
- CALM3 (calmodulin 3)
- WDR19 (WD repeat domain 19)
- SLC26A3 (solute carrier family 26 member 3)
- DNALI1 (dynein axonemal light intermediate chain 1)
- ENKUR (enkurin, TRPC channel interacting protein)
- CFAP65 (cilia and flagella associated protein 65)
- DNAH7 (dynein axonemal heavy chain 7)
- RHO (rhodopsin)
- CCR6 (C-C motif chemokine receptor 6)
- CFAP58 (cilia and flagella associated protein 58)
- SAXO1 (stabilizer of axonemal microtubules 1)
- NHERF1 (NHERF family PDZ scaffold protein 1)
- TEKT3 (tektin 3)
- CFAP45 (cilia and flagella associated protein 45)
- UNC119B (unc-119 lipid binding chaperone B)
- SPAG6
- DNHD1 (dynein heavy chain domain 1)

Genes annotated directly: is active in, IBA | located in, IEA (4):
- ADGB (androglobin)
- CFAP69 (cilia and flagella associated protein 69)
- SPATA19 (spermatogenesis associated 19)
- TACR2 (tachykinin receptor 2)

Further genes annotated to more specific terms (2):
AK2, IRGC

GO term: sperm midpiece
The highly organized segment of the sperm flagellum which begins at the connecting piece and is characterized by the presence of 9 outer dense fibers (ODFs) that lie outside each of the 9 outer axonemal microtubule doublets and by a sheath of mitochondria that encloses the ODFs and the axoneme; the midpiece terminates about one-fourth of the way down the sperm flagellum at the annulus, which marks the beginning of the principal piece.
Identifier: GO:0097225
Parent terms: is a cellular anatomical structure; part of sperm flagellum
Child terms with annotated genes: sperm mitochondrial sheath (3)
